adult abdominal anterior ventral multidendritic neuron vdaa
Drosophila melanogaster, Alliance of Genome Resources curated wild-type expression

Mechanosensory multidendritic neuron that innervates the adult abdomen, extending dendrites under the ventral body wall (pleural membrane). It is remodeled from the larval vdaa neuron of the corresponding segment, being reshaped from a radial pattern to a lattice pattern (Shimono et al., 2009).

Identifier: FBbt:00048432
Parent terms: is a adult abdominal multidendritic neuron; is a adult multidendritic class IV neuron

Genes expressed here (1):
- ppk (pickpocket): (adult stage, in situ reporter) PMID:32975212
